Organism: Caenorhabditis elegans
Source: Alliance of Genome Resources disease annotations
Evidence codes: IEA electronic annotation

Associated genes (7):
- lipl-1 (Lipase lipl-1): implicated via orthology, IEA based on Lipa (Mmu)
- lipl-2 (Lipase): implicated via orthology, IEA based on Lipa (Mmu)
- lipl-3 (Lipase lipl-3): implicated via orthology, IEA based on Lipa (Mmu)
- lipl-4 (Lipase lipl-4): implicated via orthology, IEA based on Lipa (Mmu)
- lipl-5 (Lipase lipl-5): implicated via orthology, IEA based on Lipa (Mmu)
- lipl-6 (Partial AB-hydrolase lipase domain-containing protein): implicated via orthology, IEA based on Lipa (Mmu)
- lipl-7 (Lipase): implicated via orthology, IEA based on Lipa (Mmu)

Further genes annotated to more specific terms (1):
tspo-1

Disease: lysosomal acid lipase deficiency
A lipid storage disease characterized by dyslipidemia and accumulation of cholesteryl esters and triglycerides within various organs that has material basis in homozygous or compound heterozygous mutation in the LIPA gene on chromosome 10q23.31.
Identifier: DOID:0080217
Synonyms: acid cholesteryl ester hydrolase deficiency, type 2; acid lipase disease; CESD; cholesterol ester hydrolase deficiency; LAL-D; LAL deficiency
Parent terms: is a autosomal recessive disease; is a lipid storage disease
Child terms with annotated genes: Wolman disease (7); cholesterol ester storage disease (2)
